Gene set: late embryo
Species: Drosophila melanogaster
Database: FlyEnrichr library Anatomy GeneRIF Predicted zscore
Set type: genes predicted for the term from their co-expression with genes already linked to it

Genes (16):
hpo, Bre1, Mad, mol, Ras85D, alpha-Cat, D, FRG1, zen, Cdk1, pnut, Septin5, Doc1, Doc2, egg, Su(H)
